microRNA set: myelin sheath adaxonal region (GO:0035749)
Species: Rattus norvegicus
Database: miEAA, GO Annotations indirect mature

microRNAs (9):
rno-miR-26b-5p, rno-miR-144-3p, rno-miR-26a-5p, rno-miR-21-3p, rno-miR-216a-5p, rno-miR-351-5p, rno-miR-132-3p, rno-miR-21-5p, rno-miR-212-3p
